# Carcinoma, Large Cell

Organism: Homo sapiens
Source: Harmonizome dataset HuGE Navigator Gene-Phenotype Associations
Set type: phenotype
Association: gene-phenotype associations by automated GWAS curation
Measurement: genetic association by text-mining

Genes (74):
AKT1, ALK, APC, BRAF, CASP10, CASP3, CASP6, CASP7, CASP8, CASP9, CDH1, CHRNA3, CHRNA5, CHRNB3, CLPTM1L, CXCL8, CYP1A1, CYP1B1, CYP2A6, CYP2B6, EGFR, EPHX1, ERBB2, ERBB4, ERCC1,
ERCC2, ERCC5, FAS, FASLG, FCGR3A, FOS, GCLC, GGH, GSTM1, GSTP1, GSTT1, HYKK, IGF1R, IGF2R, IL10, IL1B, IL1RN, IL4, JUN, KRAS, LAMA5, MAP2K1, MDM2, MET, MIR146A,
MIR149, MIR196A1, MIR499A, MTHFR, MYCL, NRAS, PDE1C, PIK3CA, RAB4B, RAD18, RFC1, RRM1, SH3GLB1, SIPA1, STK11, TGFB1, TNF, TNFRSF10B, TP53, TYMS, VEGFA, WWOX, XRCC1, XRCC3
